GO term: negative regulation of inclusion body assembly
Species: Bos taurus
Database: Gene Ontology annotations
Description: Any process that decreases the rate, frequency, or extent of inclusion body assembly. Inclusion body assembly is the aggregation, arrangement and bonding together of a set of components to form an inclusion body.
Identifier: GO:0090084
Parent terms: is a negative regulation of cellular component organization; is a regulation of inclusion body assembly
Regulates: negatively regulates inclusion body assembly
Child terms with annotated genes: negative regulation of Lewy body formation (1); negative regulation of neurofibrillary tangle assembly (1)
Aspect: biological process
Evidence codes: IEA electronic annotation

Genes annotated directly: involved in, IEA (4):
DNAJA4, DNAJB1, DNAJB8, SACS

Further genes annotated to more specific terms (2):
- IFNB1 (interferon, beta 1, fibroblast)
- SORL1 (sortilin related receptor 1)
